Organism: Homo sapiens
Source: DGIdb

Targets (21):
- KIT (KIT proto-oncogene, receptor tyrosine kinase): JAX-CKB
- MAP2K5 (mitogen-activated protein kinase kinase 5): inhibitor; MyCancerGenomeClinicalTrial
- BRAF (B-Raf proto-oncogene, serine/threonine kinase): ClearityFoundationBiomarkers, JAX-CKB
- MAP2K7 (mitogen-activated protein kinase kinase 7): inhibitor; MyCancerGenomeClinicalTrial
- MAP2K2 (mitogen-activated protein kinase kinase 2): inhibitor; COSMIC, ChEMBL, DTC, MyCancerGenome, MyCancerGenomeClinicalTrial
- MAP2K6 (mitogen-activated protein kinase kinase 6): inhibitor; MyCancerGenomeClinicalTrial
- FLT3 (fms related receptor tyrosine kinase 3): JAX-CKB
- TP53 (tumor protein p53): JAX-CKB
- PIK3CA (phosphatidylinositol-4,5-bisphosphate 3-kinase catalytic subunit alpha): JAX-CKB
- KRAS (KRas proto-oncogene, GTPase): CIViC, ClearityFoundationBiomarkers
- DDX43 (DEAD-box helicase 43): CIViC
- NRAS (NRAS proto-oncogene, GTPase): JAX-CKB
- PTEN (phosphatase and tensin homolog): JAX-CKB
- MAP2K1 (mitogen-activated protein kinase kinase 1): inhibitor; COSMIC, ChEMBL, DTC, GuideToPharmacology, JAX-CKB, MyCancerGenome, MyCancerGenomeClinicalTrial
- HRAS (HRas proto-oncogene, GTPase): CIViC
- GNA11 (G protein subunit alpha 11): CIViC
- STK11 (serine/threonine kinase 11): JAX-CKB
- MAP2K3 (mitogen-activated protein kinase kinase 3): inhibitor; MyCancerGenomeClinicalTrial
- GNAQ (G protein subunit alpha q): CIViC
- NF1 (neurofibromin 1): CIViC, ClearityFoundationBiomarkers
- MAP2K4 (mitogen-activated protein kinase kinase 4): inhibitor; MyCancerGenomeClinicalTrial

Compound: MIRDAMETINIB
